Structure: ABarpapapp
Species: Caenorhabditis elegans
Database: WormBase anatomy annotations
Description: Embryonic cell of pedigree ABarpapapp, precursor of hyp6 syncytium.
Identifier: WBbt:0006299
Parent terms: is a embryonic cell

Genes expressed here (3):
- elt-6 (Transcription factor elt-6): WBPaper00004833
- hcp-3 (Histone H3-like centromeric protein hcp-3): uncertain, WBPaper00005281
- egl-18 (Putative transcription factor egl-18): WBPaper00004833

Genes expressed here: WBPaper00040986 (8):
cdc-5L, fkh-4, nhr-171, nhr-25, nhr-49, rbm-26, saeg-2, unc-130
